Organism: Homo sapiens
Source: Enrichr library Reactome 2022
Set type: genes taking part in a curated pathway
Resource: https://reactome.org/download-data

Genes (91):
- HOXB3 (homeobox B3)
- POLR2C (RNA polymerase II subunit C)
- H2AC14 (H2A clustered histone 14)
- MAFB (MAF bZIP transcription factor B)
- CNOT9 (CCR4-NOT transcription complex subunit 9)
- NCOA6 (nuclear receptor coactivator 6)
- H2AX (H2A.X variant histone)
- H2AC7 (H2A clustered histone 7)
- CREBBP (CREB binding lysine acetyltransferase)
- H2BC3 (H2B clustered histone 3)
- MEIS1 (Meis homeobox 1)
- H3C13 (H3 clustered histone 13)
- H2BC15 (H2B clustered histone 15)
- WDR5 (WD repeat domain 5)
- POLR2J (RNA polymerase II subunit J)
- EED (embryonic ectoderm development)
- H3-3B (H3.3 histone B)
- POLR2F (RNA polymerase II, I and III subunit F)
- H2AZ2 (H2A.Z variant histone 2)
- H2BC11 (H2B clustered histone 11)
- H2BC12L (H2B clustered histone 12 like)
- H2BC5 (H2B clustered histone 5)
- PAX6 (paired box 6)
- HOXB1 (homeobox B1)
- HOXA4 (homeobox A4)
- EZH2 (enhancer of zeste 2 polycomb repressive complex 2 subunit)
- PAXIP1 (PAX interacting protein 1)
- RBBP5 (RB binding protein 5, histone lysine methyltransferase complex subunit)
- RXRA (retinoid X receptor alpha)
- POLR2K (RNA polymerase II, I and III subunit K)
- PAGR1 (PAXIP1 associated glutamate rich protein 1)
- POLR2E (RNA polymerase II, I and III subunit E)
- NCOR1 (nuclear receptor corepressor 1)
- EP300 (EP300 lysine acetyltransferase)
- RARA (retinoic acid receptor alpha)
- KMT2D (lysine methyltransferase 2D)
- H2AC19 (H2A clustered histone 19)
- H2BC1 (H2B clustered histone 1)
- AJUBA (ajuba LIM protein)
- HOXD4 (homeobox D4)
- H2BC21 (H2B clustered histone 21)
- POLR2D (RNA polymerase II subunit D)
- H2AC4 (H2A clustered histone 4)
- HOXB2 (homeobox B2)
- KMT2C (lysine methyltransferase 2C)
- H2AC6 (H2A clustered histone 6)
- HOXD1 (homeobox D1)
- POLR2G (RNA polymerase II subunit G)
- RARB (retinoic acid receptor beta)
- H2BC13 (H2B clustered histone 13)
- HOXA3 (homeobox A3)
- HOXD3 (homeobox D3)
- NCOA3 (nuclear receptor coactivator 3)
- HOXA2 (homeobox A2)
- PBX1 (PBX homeobox 1)
- H2BC17 (H2B clustered histone 17)
- H2AJ (H2A.J histone)
- H2BC4 (H2B clustered histone 4)
- ASH2L (ASH2 like, histone lysine methyltransferase complex subunit)
- H2BC14 (H2B clustered histone 14)
- H4C15 (H4 clustered histone 15)
- PCGF2 (polycomb group ring finger 2)
- CTCF (CCCTC-binding factor)
- PIAS2 (protein inhibitor of activated STAT 2)
- H2AZ1 (H2A.Z variant histone 1)
- HOXA1 (homeobox A1)
- EGR2 (early growth response 2)
- YY1 (YY1 transcription factor)
- RBBP4 (RB binding protein 4, chromatin remodeling factor)
- POLR2B (RNA polymerase II subunit B)
- JUN (Jun proto-oncogene, AP-1 transcription factor subunit)
- HDAC3 (histone deacetylase 3)
- PKNOX1 (PBX/knotted 1 homeobox 1)
- POLR2I (RNA polymerase II subunit I)
- H2AC20 (H2A clustered histone 20)
- H2AB1 (H2A.B variant histone 1)
- POLR2H (RNA polymerase II, I and III subunit H)
- RBBP7 (RB binding protein 7, chromatin remodeling factor)
- POLR2L (RNA polymerase II, I and III subunit L)
- KDM6A (lysine demethylase 6A)
- HOXC4 (homeobox C4)
- CNOT6 (CCR4-NOT transcription complex subunit 6)
- H2BC9 (H2B clustered histone 9)
- H3C7 (H3 clustered histone 7)
- RARG (retinoic acid receptor gamma)
- HOXB4 (homeobox B4)
- SUZ12 (SUZ12 polycomb repressive complex 2 subunit)
- H2BC26 (H2B clustered histone 26)
- H2BC12 (H2B clustered histone 12)
- POLR2A (RNA polymerase II subunit A)
- ZNF335 (zinc finger protein 335)

Gene list: Activation Of HOX Genes During Differentiation R-HSA-5619507
